# detection of symbiotic fungus

Organism: Nakaseomyces glabratus CBS 138
Source: Gene Ontology annotations
Aspect: biological process
Evidence codes: IMP mutant phenotype

The series of events in which a stimulus from a symbiotic fungus, a fungus living in close physical association with another organism, is received and converted into a molecular signal.

Genes annotated directly (1):
- EPA1 (EPA1): acts upstream of or within, IMP PMID:38632999

Identifier: GO:0009603
Synonyms: detection of symbiotic fungi
Parent terms: is a detection of symbiont; is a response to symbiotic fungus; is a detection of fungus
